AGS-16C3F
Homo sapiens, DGIdb

Targets (16):
- ENPP3 (ectonucleotide pyrophosphatase/phosphodiesterase 3): binder; ChEMBL, TTD
- TUBA1A (tubulin alpha 1a): negative modulator; ChEMBL
- TUBA1B (tubulin alpha 1b): negative modulator; ChEMBL
- TUBA1C (tubulin alpha 1c): negative modulator; ChEMBL
- TUBA3C (tubulin alpha 3c): negative modulator; ChEMBL
- TUBA3E (tubulin alpha 3e): negative modulator; ChEMBL
- TUBA4A (tubulin alpha 4a): negative modulator; ChEMBL
- TUBB (tubulin beta class I): negative modulator; ChEMBL
- TUBB1 (tubulin beta 1 class VI): negative modulator; ChEMBL
- TUBB2A (tubulin beta 2A class IIa): negative modulator; ChEMBL
- TUBB2B (tubulin beta 2B class IIb): negative modulator; ChEMBL
- TUBB3 (tubulin beta 3 class III): negative modulator; ChEMBL
- TUBB4A (tubulin beta 4A class IVa): negative modulator; ChEMBL
- TUBB4B (tubulin beta 4B class IVb): negative modulator; ChEMBL
- TUBB6 (tubulin beta 6 class V): negative modulator; ChEMBL
- TUBB8 (tubulin beta 8 class VIII): negative modulator; ChEMBL
